# gastrointestinal stromal tumor

Organism: Xenopus laevis
Source: Alliance of Genome Resources disease annotations
Evidence codes: IEA electronic annotation

All tumors in the GASTROINTESTINAL TRACT arising from mesenchymal cells (MESODERM) except those of smooth muscle cells (LEIOMYOMA) or Schwann cells (SCHWANNOMA).

Associated genes (19):
- setd2.L (SET domain containing 2 L homeolog): implicated via orthology, IEA based on SETD2 (Hsa)
- sdhb.S (succinate dehydrogenase complex subunit B, iron sulfur (Ip) S homeolog): implicated via orthology, IEA based on SDHB (Hsa)
- bag6.L (BAG cochaperone 6 L homeolog): marker via orthology, IEA based on BAG6 (Hsa)
- kit.S (KIT proto-oncogene receptor tyrosine kinase S homeolog): implicated via orthology, IEA based on KIT (Hsa)
- bag6.S (BAG cochaperone 6 S homeolog): marker via orthology, IEA based on BAG6 (Hsa)
- sdhb.L (succinate dehydrogenase complex subunit B, iron sulfur (Ip) L homeolog): implicated via orthology, IEA based on SDHB (Hsa)
- shh.L (sonic hedgehog L homeolog): marker via orthology, IEA based on SHH (Hsa)
- stim1.L (stromal interaction molecule 1 L homeolog): implicated via orthology, IEA based on STIM1 (Hsa)
- kit.L (KIT proto-oncogene receptor tyrosine kinase L homeolog): implicated via orthology, IEA based on KIT (Hsa)
- tert.L (telomerase reverse transcriptase L homeolog): implicated via orthology, IEA based on TERT (Hsa)
- sdhc.L (succinate dehydrogenase complex subunit C L homeolog): implicated via orthology, IEA based on SDHC (Hsa)
- nf2.L (NF2, moesin-ezrin-radixin like (MERLIN) tumor suppressor L homeolog): implicated via orthology, IEA based on NF2 (Hsa)
- slco1b3.S (solute carrier organic anion transporter family member 1B3 S homeolog): implicated via orthology, IEA based on SLCO1B3 (Hsa)
- slco1b3.L (solute carrier organic anion transporter family member 1B3 L homeolog): implicated via orthology, IEA based on SLCO1B3 (Hsa)
- sdhc.S (succinate dehydrogenase complex subunit C S homeolog): implicated via orthology, IEA based on SDHC (Hsa)
- setd2.S (SET domain containing 2 S homeolog): implicated via orthology, IEA based on SETD2 (Hsa)
- nf2.S (NF2, moesin-ezrin-radixin like (MERLIN) tumor suppressor S homeolog): implicated via orthology, IEA based on NF2 (Hsa)
- shh.S (sonic hedgehog S homeolog): marker via orthology, IEA based on SHH (Hsa)
- stim1.S (stromal interaction molecule 1 S homeolog): implicated via orthology, IEA based on STIM1 (Hsa)

Further genes annotated to more specific terms (2):
- sdhd.L (succinate dehydrogenase complex subunit D, integral membrane protein L homeolog)
- sdhd.S (succinate dehydrogenase complex subunit D, integral membrane protein S homeolog)

Identifier: DOID:9253
Synonyms: GANT; gastrointestinal stromal neoplasm; gastrointestinal stromal neoplasms; Gastrointestinal Stromal Sarcoma; gastrointestinal stromal tumors; gastrointestinal stromal tumour
Parent terms: is a gastrointestinal system cancer; is a Connective Tissue Neoplasms; is a Gastrointestinal Neoplasms
Child terms with annotated genes: Carney-Stratakis syndrome (6)
